GO term: peptidase activity
Species: Macaca mulatta
Database: Gene Ontology annotations
Description: Catalysis of the hydrolysis of a peptide bond. A peptide bond is a covalent bond formed when the carbon atom from the carboxyl group of one amino acid shares electrons with the nitrogen atom from the amino group of a second amino acid.
Identifier: GO:0008233
Synonyms: hydrolase, acting on peptide bonds; peptide hydrolase activity; protease activity
Parent terms: is a hydrolase activity; is a catalytic activity, acting on a protein
Child terms with annotated genes: endopeptidase activity (400); ATP-dependent peptidase activity (6); cysteine-type peptidase activity (168); serine-type peptidase activity (191); metallopeptidase activity (182); exopeptidase activity (97); omega peptidase activity (9); ubiquitin-like protein peptidase activity (106); aspartic-type peptidase activity (28); glutamic-type peptidase activity (1); threonine-type peptidase activity (14)
Aspect: molecular function
Further genes annotated only to more specific terms: 382
Evidence codes: IBA biological aspect of ancestor; IEA electronic annotation; ISS sequence or structural similarity

Genes annotated directly (4):
- LONP2 (lon peptidase 2, peroxisomal): enables, IEA; IBA
- LOC719235: enables, ISS
- PEPD (peptidase D): enables, IEA; IBA
- SEC11C (SEC11 homolog C, signal peptidase complex subunit): enables, IEA; IBA

Genes annotated directly: enables, IEA (193):
A0A5F7Z9Q7, A0A5F8A603, ACE, ACR, ADAMTS2, ADAMTS4, ADAMTS5, ADAMTS7, AMZ1, AMZ2, APEH, ASTL, AZU1, BACE1, BLMH, BMP1, BRCC3, C1R, C1RL, C1S, C2, CAPN1, CAPN10, CAPN11, CAPN12,
CAPN13, CAPN14, CAPN15, CAPN2, CAPN3, CAPN5, CAPN7, CAPN8, CAPN9, CASP3, CASP8, CASP9, CELA1, CELA3, CFB, CFD, CFI, CMA1, COPS5, CORIN, CPA3, CPA5, CTRB2, CTRL, CTSB,
CTSD, CTSE, CTSG, CTSH, CTSS, DESI1, DESI2, DHH, DPEP3, DPP7, EIF3F, EIF3H, ELANE, ENPEP, ESPL1, F10, F11, F12, F2, F7, F7H7A1, F9, FAP, FURIN, GZMA,
GZMB, GZMK, GZMM, HABP2, HGFAC, HM13, HPN, HTRA2, IHH, IMMP2L, KLK1, KLK10, KLK11, KLK12, KLK13, KLK14, KLK15, KLK3, KLK4, KLK5, KLK6, KLK8, KLK9, KLKB1, LGMN,
LOC100425930, LOC106992406, LOC114674079, LOC114677048, LOC695594, LOC698506, LOC699599, LOC707684, LOC713144, LOC719436, LOC722413, LOC722420, LOC722427, LTF, MALT1, MASP1, MASP2, MME, MMP1, MMP11, MMP12, MMP13, MMP2, MMP3, MMP7,
MMP8, MMP9, MPND, MYSM1, NLN, OVCH1, OVCH2, PAMR1, PARK7, PCSK7, PIGK, PLAT, PLAU, PLG, PREP, PROC, PRPF8, PRSS1, PRSS12, PRSS2, PRSS21, PRSS22, PRSS27, PRSS33, PRSS36,
PRSS38, PRSS42, PRSS43, PRSS47, PRSS48, PRSS50, PRSS53, PRSS55, PRSS56, PRSS58, PRSS8, PSMB11, PSMB5, PSMD14, PSMD7, REN, RHBDD1, SHH, SPCS2, ST14, STAMBP, STAMBPL1, TMEM63B, TMPRSS11A, TMPRSS11B,
TMPRSS11D, TMPRSS11E, TMPRSS11F, TMPRSS12, TMPRSS13, TMPRSS15, TMPRSS2, TMPRSS3, TMPRSS4, TMPRSS5, TMPRSS6, TMPRSS7, TMPRSS9, TPP1, TPSG1, UCHL3, UNC5CL, ZMPSTE24

Genes annotated directly: enables, IBA; IEA (6):
- LOC696079 (signal peptidase complex catalytic subunit SEC11A-like)
- SEC11A (SEC11 homolog A, signal peptidase complex subunit)
- LAP3 (leucine aminopeptidase 3)
- PREPL (prolyl endopeptidase like)
- CFAP44 (cilia and flagella associated protein 44)
- LACTB (lactamase beta)

Genes annotated directly: enables, IBA (5):
CIROP, LMLN, NPEPL1, PGPEP1, PGPEP1L
